# ZNF771

Organism: Homo sapiens
Source: Enrichr library BioPlex 2017
Set type: proteins that physically interact with the named protein or belong to its complex
Resource: http://bioplex.hms.harvard.edu/

Genes (14):
CNBP DGCR8 E4F1 GPATCH4 H1-1 H1-6 PPAN PRR11 RPL18 RPL30 RPL7 ZBTB48 ZNF2 ZNF512
